microRNA set: GGGGAUU
Species: Mus musculus
Database: miEAA, miRBase Seed family mature

microRNAs (1):
mmu-miR-6928-5p
